X-linked intellectual developmental disorder 109
Rattus norvegicus, Rat Genome Database disease ontology annotations

A syndromic X-linked intellectual disability characterized by mildly to moderately impaired intellectual development associated with learning difficulties, communication deficits, attention problems, hyperactivity, and autistic behavior and that has material basis in disruption of the FMR2 gene (AFF2), either by expansion of a CCG repeat in the 5-prime untranslated region or by deletion.

Identifier: DOID:0080984
Synonyms: AFF2-related condition; fragile site on chromosome Xq28; fragile XE syndrome; FRAXE; FRAXE mental retardation syndrome; FRAXE syndrome
Parent terms: is a syndromic X-linked intellectual disability; is a X-linked recessive disease; is a fragile X syndrome
Evidence codes: ISO sequence orthology

Genes annotated directly (1):
- Aff2 (ALF transcription elongation factor 2): ISO from OMIM; ISO from ClinVar PMID:18414213
